# positive regulation of protein kinase activity

Organism: Saccharomyces cerevisiae S288C
Source: Gene Ontology annotations
Aspect: biological process
Evidence codes: IDA direct assay; ISS sequence or structural similarity

Any process that activates or increases the frequency, rate or extent of protein kinase activity.

Genes annotated directly (3):
- RPS10A (40S ribosomal protein eS10 RPS10A): involved in, IDA PMID:25437641
- RPS10B (40S ribosomal protein eS10 RPS10B): involved in, IDA PMID:25437641
- RPP1B (ribosomal protein P1 RPP1B): involved in, ISS PMID:24391917

Further genes annotated to more specific terms (1):
SLI15

Identifier: GO:0045860
Synonyms: up regulation of protein kinase activity; up-regulation of protein kinase activity; upregulation of protein kinase activity
Parent terms: is a positive regulation of protein phosphorylation; is a positive regulation of kinase activity; is a regulation of protein kinase activity
Child terms with annotated genes: activation of protein kinase activity (1)
